VORTIOXETINE HYDROBROMIDE
Homo sapiens, DGIdb

Targets (9):
- CYP2D6 (cytochrome P450 family 2 subfamily D member 6 (gene/pseudogene)): FDA, PharmGKB
- HTR1A (5-hydroxytryptamine receptor 1A): agonist; ChEMBL, GuideToPharmacology, TdgClinicalTrial
- HTR1B (5-hydroxytryptamine receptor 1B): agonist; GuideToPharmacology, TdgClinicalTrial
- HTR2A (5-hydroxytryptamine receptor 2A): PharmGKB
- HTR3A (5-hydroxytryptamine receptor 3A): inhibitor; ChEMBL, TdgClinicalTrial
- HTR5A (5-hydroxytryptamine receptor 5A): inhibitor; GuideToPharmacology
- HTR6 (5-hydroxytryptamine receptor 6): inhibitor; GuideToPharmacology
- HTR7 (5-hydroxytryptamine receptor 7): inhibitor; GuideToPharmacology, TdgClinicalTrial
- SLC6A4 (solute carrier family 6 member 4): inhibitor; ChEMBL, GuideToPharmacology, PharmGKB, TTD, TdgClinicalTrial
